Organism: Rattus norvegicus
Source: Rat Genome Database disease ontology annotations
Evidence codes: ISO sequence orthology

Genes annotated directly (1):
- Ldb3 (LIM domain binding 3): ISO from OMIM; ISO from ClinVar PMID:11696561

Disease: myofibrillar myopathy 4
A myofibrillar myopathy that has material basis in heterozygous mutation in the ZASP gene on chromosome 10.
Identifier: DOID:0080095
Synonyms: MARKESBERY-GRIGGS DISTAL MYOPATHY; MFM4; zaspopathy
Parent terms: is a autosomal dominant disease; is a myofibrillar myopathy
